# attention deficit hyperactivity disorder

Organism: Rattus norvegicus
Source: Rat Genome Database disease ontology annotations
Evidence codes: IEP expression pattern; IMP mutant phenotype; ISO sequence orthology; ISS sequence or structural similarity

A specific developmental disorder that is characterized by co-existence of attentional problems and hyperactivity, with each behavior occurring infrequently alone and symptoms starting before seven years of age.

Genes annotated directly (250):
- Ski: ISO from ClinVar PMID:25741868
- Pax8: ISO from ClinVar PMID:25741868
- Kat6b (lysine acetyltransferase 6B): ISO from ClinVar PMID:25741868
- Alx4: ISO from ClinVar PMID:19692347
- Adgrb1: ISO from ClinVar PMID:25741868
- Mycn: ISO from ClinVar PMID:25741868
- Lztr1: ISO from ClinVar PMID:25741868
- Pax5: ISO from ClinVar PMID:35094443
- Nacc1: ISO from ClinVar PMID:28492532
- Col18a1: ISO from ClinVar PMID:28492532
- Kif1a: ISO from ClinVar PMID:25265257
- Spen: ISO from ClinVar PMID:25741868
- Tph2: ISO from CTD; ISO from ClinVar PMID:15167691
- Foxp1: ISO from ClinVar PMID:25741868
- Cic: ISO from ClinVar PMID:25741868; ISO from CTD PMID:28288114
- Ptpn11: ISO from ClinVar PMID:11992261
- Mecp2: ISO from ClinVar PMID:11007980
- Cacna1a: ISO from ClinVar PMID:10371528
- Nexmif: ISO from ClinVar PMID:25741868
- Wwox: ISO from ClinVar PMID:28492532
- Gk: ISO from ClinVar PMID:25741868
- Git1: ISO from CTD PMID:21499268; ISO PMID:21499268; ISS from MouseDO
- Smad3: ISO from ClinVar PMID:25741868
- Kif4a (kinesin family member 4A): ISO from ClinVar PMID:24812067
- Pogz: ISO from ClinVar PMID:25741868
- Mau2: ISO from ClinVar PMID:25741868
- Kmt2d: ISO from ClinVar PMID:22126750
- Atrx: ISO from ClinVar PMID:10632111
- Myo7a: ISO from ClinVar PMID:16449806
- Slc6a1: ISO from ClinVar PMID:25741868
- Mbd5 (methyl-CpG binding domain protein 5): ISO from ClinVar PMID:25741868
- Upf1: ISO from ClinVar PMID:25741868
- Gnb1: ISO from ClinVar PMID:25741868
- Kcnj2: ISO from ClinVar PMID:16217063
- Sptbn1: ISO from ClinVar PMID:25741868
- Phlpp1: ISO from ClinVar PMID:25741868
- Nr3c1: IEP PMID:26820676
- Rbbp5: ISO from ClinVar PMID:25741868
- Mast3: ISO from ClinVar PMID:25741868
- Kdm5c: ISO from ClinVar PMID:15586325
- As3mt: ISO from CTD PMID:25461954
- Dennd5b: ISO from ClinVar PMID:25741868
- Kcnb1: ISO from ClinVar PMID:25741868
- Tmem132d: ISO from ClinVar PMID:25741868
- Tnrc6b: ISO from ClinVar PMID:25741868
- Drd4: IEP PMID:17395336; ISO from OMIM; ISO from ClinVar PMID:10654656; 7 more | severity, ISO PMID:15909295; ISO PMID:17679637 | susceptibility, ISO PMID:9118321 | treatment, ISO PMID:23083021
- Sos1: ISO from ClinVar PMID:17143282
- Mthfr: ISO from ClinVar PMID:25741868 | susceptibility, ISO PMID:21897766
- Syp: ISO from ClinVar PMID:25741868
- Sts: ISO from CTD PMID:18413370
- Map1b: ISO from ClinVar PMID:25741868
- Wdr19: ISO from ClinVar PMID:23683095
- Lrrc7: ISO from ClinVar PMID:39256359
- Cacna1s: ISO from ClinVar PMID:25741868
- Cul3: ISO from ClinVar PMID:28492532
- Ankrd11: ISO from ClinVar PMID:18414213
- Ash1l: ISO from ClinVar PMID:25741868
- Pigo: ISO from ClinVar PMID:28492532
- Mir96: susceptibility, ISO PMID:23906647
- Ctcf: ISO from ClinVar PMID:25741868
- Ankrd17: ISO from ClinVar PMID:25741868
- Ppp2r5c: ISO from ClinVar PMID:25741868
- Cnr1: ISO from CTD PMID:22034972
- Lrpprc: ISO from ClinVar PMID:25741868
- L1cam: ISO from ClinVar PMID:25741868
- Ophn1: ISO from ClinVar PMID:25741868
- Foxp2 (forkhead box P2): ISO PMID:22504457
- Slc6a4: severity, ISO PMID:27430630
- Vwf: ISO from ClinVar PMID:16985174
- Grm7: ISO from CTD PMID:22138692
- Phip: ISO from ClinVar PMID:25741868
- Cpt2: ISO from ClinVar PMID:12673791
- Kmt2a: ISO from ClinVar PMID:25741868
- Gnb5: ISO from ClinVar PMID:25741868
- Wbp11: ISO from ClinVar PMID:25741868
- Fgd1: ISO from CTD PMID:15809997
- Setd2: ISO from ClinVar PMID:28492532
- Tuba1a: ISO from ClinVar PMID:25741868
- Cdk13: ISO from ClinVar PMID:25741868
- Iqsec2: ISO from ClinVar PMID:28492532
- Fat1: ISO from ClinVar PMID:25741868
- Cnot1 (CCR4-NOT transcription complex, subunit 1): ISO from ClinVar PMID:25741868
- Shank1: ISO from ClinVar PMID:25741868
- Cacna1b (calcium voltage-gated channel subunit alpha1 B): ISO from ClinVar PMID:25741868
- Reln: ISO from ClinVar PMID:25741868
- Grin3a: IEP PMID:26048425
- Ntrk1: ISO from ClinVar PMID:25741868
- Unc80: ISO from ClinVar PMID:28492532
- Pak3: ISO from ClinVar PMID:25741868
- Dcdc2a: ISO PMID:27501527
- B9d1: ISO from ClinVar PMID:17576681
- Mitf: ISO from ClinVar PMID:10578055
- Sdha: ISO from ClinVar PMID:20484225
- Adgrl3: ISO from CTD PMID:22405201; ISS from MouseDO
- Utp20: ISO from ClinVar PMID:25741868
- Vegfa: IEP PMID:15178644
- Mmp9 (matrix metallopeptidase 9): severity, ISO PMID:24633733
- Pmm2: ISO from ClinVar PMID:10386614
- Kif7: ISO from ClinVar PMID:25741868
- Lhx2: ISO from ClinVar PMID:25741868
- Stx1b: ISO from ClinVar PMID:18691641
- Tyr: ISO from ClinVar PMID:13680365
- Pten: ISO from ClinVar PMID:11886535
- Sin3a: ISO from ClinVar PMID:28492532
- Mrtfb: ISO from ClinVar PMID:25741868
- Lama1: ISO from ClinVar PMID:25741868
- Qars1: ISO from ClinVar PMID:24656866
- Shank2: ISO from ClinVar PMID:25741868
- Tmprss3: ISO from ClinVar PMID:11907649
- Macf1: ISO from ClinVar PMID:25741868
- Slc6a3: ISO from CTD PMID:12699766; ISO PMID:12915833; ISS from MouseDO
- Mef2c: ISO from ClinVar PMID:25741868
- Scn1a: ISO from ClinVar PMID:17054684
- Grm1 (glutamate metabotropic receptor 1): ISO from CTD PMID:22138692
- Hmgcr: ISO PMID:35642741
- Bcorl1: ISO from ClinVar PMID:25741868
- Wfs1: ISO from ClinVar PMID:19042979
- Cacna1h: ISO from ClinVar PMID:25741868
- Cry1: ISO from ClinVar PMID:32538895; ISS from MouseDO
- Med12: ISO from ClinVar PMID:25741868
- Grin1: ISO from ClinVar PMID:28492532
- Cftr: ISO from ClinVar PMID:12955726
- Gria1: ISO from ClinVar PMID:23033978
- Arid1a: ISO from ClinVar PMID:25741868
- Calm1 (calmodulin 1): ISO from ClinVar PMID:25741868
- Caly (calcyon neuron-specific vesicular protein): IEP PMID:19690230; ISO PMID:16172615; ISO from CTD PMID:30753204
- mt-Nd1: ISO from ClinVar PMID:15466014
- Actg1: ISO from ClinVar PMID:22366783
- Coq4: ISO from ClinVar PMID:25658047
- Ep300: ISO from ClinVar PMID:25741868
- Dyrk1a: ISO from ClinVar PMID:25741868
- Kmt2e: ISO from ClinVar PMID:25741868
- Stag2: ISO from ClinVar PMID:25741868
- Nfib: ISO from ClinVar PMID:25741868
- Ddx3x: ISO from ClinVar PMID:25741868
- Myh14: ISO from ClinVar PMID:25741868
- Kcna1 (potassium voltage-gated channel subfamily A member 1): ISO from ClinVar PMID:25741868
- Actl6a: ISO from ClinVar PMID:25741868
- Tet3: ISO from ClinVar PMID:25741868
- Sh3tc2: ISO from ClinVar PMID:20220177
- Mtor: ISO from ClinVar PMID:23636326
- Lama2 (laminin subunit alpha 2): ISO from ClinVar PMID:28492532
- Nars1: ISO from ClinVar PMID:25741868
- Nf1: ISO from ClinVar PMID:10712197
- Brsk2: ISO from ClinVar PMID:25741868
- Ust (uronyl-2-sulfotransferase): ISO PMID:35642741
- Grm5: ISO from CTD PMID:19546859
- Trio: ISO from ClinVar PMID:25741868
- Dbh: ISO PMID:12707943
- Scn3a: ISO from ClinVar PMID:28492532
- Ube2i: ISO from ClinVar PMID:25741868
- Wac: ISO from ClinVar PMID:25741868
- Dnmt3a: ISO from ClinVar PMID:25741868
- Cdk20: ISO from ClinVar PMID:28327206
- Chrna7: ISO PMID:14970827
- Ptprd: ISO from CTD PMID:19546859
- Ctc1: ISO from ClinVar PMID:22267198
- Plcg1: ISO from ClinVar PMID:25741868
- Adgrg1: ISO from ClinVar PMID:18414213
- Nsd2: ISO from ClinVar PMID:25741868
- Nalcn: ISO from ClinVar PMID:25741868
- Nipbl: ISO from ClinVar PMID:15318302
- Clcn4: ISO from ClinVar PMID:25741868
- Dync1h1: ISO from ClinVar PMID:25741868
- Hgsnat: ISO from ClinVar PMID:25741868
- Vldlr: ISO from ClinVar PMID:25741868
- Zfp532: ISO from ClinVar PMID:25741868
- Spred1: ISO from ClinVar PMID:19920235
- Dhx36 (DEAH-box helicase 36): ISO from ClinVar PMID:25741868
- Aff2: ISO from ClinVar PMID:25741868
- Trmu: ISO from ClinVar PMID:19732863
- Grcc10: ISO from ClinVar PMID:25741868
- Nrxn1: ISO from ClinVar PMID:18179900
- Cntn4: ISO from ClinVar PMID:18349135
- Spns1: ISO from ClinVar PMID:25741868
- Ptpn23: ISO from ClinVar PMID:28492532
- Myt1l: ISO from ClinVar PMID:25741868
- Lgals3: IEP PMID:20557304
- Satb2: ISO from ClinVar PMID:25741868
- Tacr1: ISO from CTD PMID:19204064; ISS from MouseDO
- Hivep1: ISO from ClinVar PMID:28327206
- Celsr1: ISO from ClinVar PMID:25741868
- Deaf1: ISO from ClinVar PMID:25741868
- Rps6ka3: ISO from ClinVar PMID:10094187
- Tubb4a: ISO from ClinVar PMID:24526230
- Mapk8ip3: ISO from ClinVar PMID:25741868
- Asxl3: ISO from ClinVar PMID:25741868
- Nhs: ISO from ClinVar PMID:14564667
- Gnao1: ISO from ClinVar PMID:25741868
- Scn8a: ISO from ClinVar PMID:25741868
- Htr1b: ISO PMID:12556913
- Kcnt1: ISO from ClinVar PMID:28492532
- Chd8: ISO from ClinVar PMID:28492532
- Cask: ISO from ClinVar PMID:25741868
- Mink1: ISO from ClinVar PMID:25741868
- Chrna4: ISO from CTD PMID:21748252
- Bdnf (brain-derived neurotrophic factor): treatment, IEP PMID:25061595
- Clcn1: ISO from ClinVar PMID:10737121
- Kat6a: ISO from ClinVar PMID:25741868
- Nav3 (neuron navigator 3): ISO from ClinVar PMID:25741868
- Drd5: ISO PMID:11032390; ISO from CTD PMID:14699430; ISO PMID:14699430 | susceptibility, ISO from OMIM
- Baiap2: ISO from ClinVar PMID:19733838; ISO PMID:24377651
- Brat1: ISO from ClinVar PMID:22279524
- Col4a1: ISO from ClinVar PMID:3691802
- Drd2: ISO from CTD PMID:17671965
- Acp1: ISO PMID:12231445
- Nfix: ISO from ClinVar PMID:25741868
- Nsd1: ISO from ClinVar PMID:25741868
- Grm8: ISO from CTD PMID:22138692; ISO PMID:22138692
- Cdh23: ISO from ClinVar PMID:28492532
- Tp63: ISO from ClinVar PMID:10535733
- Setd5: ISO from ClinVar PMID:25741868
- Depdc5: ISO from ClinVar PMID:23542697
- Shank3: ISO from ClinVar PMID:25741868
- Usp9x: ISO from ClinVar PMID:25741868
- Lnx2: ISO from ClinVar PMID:25741868
- Zbtb10: ISO from ClinVar PMID:25741868
- Chd2: ISO from ClinVar PMID:25384982
- Comt: ISO from CTD PMID:10490706 | susceptibility, ISO PMID:19946713 | treatment, ISO PMID:27121430
- Sp4: ISO from ClinVar PMID:25741868
- Scn2a: ISO from ClinVar PMID:25741868
- Rhobtb2: ISO from ClinVar PMID:25741868
- Tph1: ISO PMID:16389593; ISO PMID:20921119
- Hprt1: ISO from ClinVar PMID:25741868
- Rfx3 (regulatory factor X3): ISO from ClinVar PMID:25741868
- Sass6: ISO from ClinVar PMID:21273447
- Pnpo (pyridoxamine 5'-phosphate oxidase): ISO from ClinVar PMID:15772097
- Crebbp (CREB binding lysine acetyltransferase): ISO from ClinVar PMID:25741868
- Ftsj1: ISO from ClinVar PMID:25741868
- Dock7: ISO from ClinVar PMID:17576681
- Gnas: ISO from ClinVar PMID:11600516
- Ntrk2: treatment, IEP PMID:25061595
- Dock3: ISO PMID:14569117
- Dhx30: ISO from ClinVar PMID:25741868
- Naa10: ISO from ClinVar PMID:25741868
- Tcf4: ISO from ClinVar PMID:24126932
- Trip12: ISO from ClinVar PMID:25741868
- Slc2a1: ISO from ClinVar PMID:18403583
- Tbr1: ISO from ClinVar PMID:25741868
- Rai1: ISO from ClinVar PMID:25741868
- Taok1: ISO from ClinVar PMID:25741868
- Prkcz: ISO from ClinVar PMID:25741868
- Adra2a: ISO PMID:16178932; ISO PMID:19150055
- Myo15a: ISO from ClinVar PMID:17546645
- Plcb1: ISO from ClinVar PMID:25741868
- Dhx37: ISO from ClinVar PMID:28492532
- Gjb2: ISO from ClinVar PMID:10204859
- Ar: ISO PMID:10380986
- Grin2b: IEP PMID:22777493; IMP PMID:18571865
- Chrnb2: ISO from CTD PMID:21748252; ISS from MouseDO

Genes annotated directly: ISO from ClinVar (62):
Akap6 Atp10b Baz2b Bcl11a Brwd3 Cacna1d Camk2a Cdc42bpb Chaf1b Cnksr2 Csmd2 Cul4b Cux1 Dagla Dll1 Dscam Efhc1 Erbb4 Frmpd4 Gli2 Gnai1 Hcn2 Hecw2 Hepacam Hmgb1
Hmgcs2 Hnmt Il1rapl1 Kdm5b Kif5b Kmt2b Kmt5b Kpna4 Maged2 Mboat7 mt-Co1 Myo6 Naa15 Nars2 Nfia Pafah1b1 Pcdh19 Pnkp Prr12 Rad21 Samhd1 Satb1 Sox11 Srrm2 Stag1
Syncrip Syt1 Tbc1d9 Tcf12 Tcf20 Tmem47 Trrap Tspan7 Unc13a Vps13b Wdr83 Zic1

Genes annotated directly: ISS from MouseDO (10):
Cdk5r1, Per1, Atxn7, Ptchd1, Brinp1, Thrb, Snap25, Thrsp, Cdh2, Csnk1d

Shown not to apply (5):
- Foxp2 : no association, ISO PMID:22504457
- Comt : no association, ISO PMID:24035255
- Drd4 : no association, ISO PMID:10898895; ISO PMID:11449395; ISO PMID:15389764
- Mthfr : no association, ISO PMID:21819229
- Drd5 : no association, ISO PMID:15389755

Further genes annotated to more specific terms (2):
Caprin1 Ric1

Identifier: DOID:1094
Synonyms: ADHD; attention deficit disorder; attention deficit disorders; attention deficit disorder with hyperactivity; attention deficit hyperactivity disorders; hyperactivity of childhood
Parent terms: is a Attention Deficit and Disruptive Behavior Disorders
Child terms with annotated genes: Attention Deficit-Hyperactivity Disorder 8 (1); LANGUAGE DELAY AND ATTENTION DEFICIT-HYPERACTIVITY DISORDER/COGNITIVE IMPAIRMENT WITH OR WITHOUT CARDIAC ARRHYTHMIA (1); Attention Deficit-Hyperactivity Disorder 7 (1); CATIFA Syndrome (1); NEURODEVELOPMENTAL DISORDER WITH LANGUAGE IMPAIRMENT, AUTISM, AND ATTENTION DEFICIT-HYPERACTIVITY DISORDER (1)
